Organism: Saccharomyces cerevisiae
Source: YeastEnrichr library GO Cellular Component 2018
Set type: genes annotated to a Gene Ontology cellular component

Genes (278):
YDR415C, NCA3, YCL021W-A, PTR2, KNH1, VSB1, COS2, COS5, YHL008C, ATH1, OPY2, MRPL23, SRL1, VPS33, SMN1, SRF1, YHR138C, PAU15, FRE3, PAU23, AIM20, COS6, HSV2, YVC1, ECM14,
ERV2, DAL4, SIP1, YDR262W, RCR2, YBT1, ENO2, KEX1, DSE2, YFL040W, RAX1, HXT2, YMR155W, CPS1, DDR2, PST1, WSC2, KTR4, LCL2, TPN1, PRY2, RPP1B, CLA4, COS1, MET5,
YCK3, PDR10, AIT1, GDT1, YMR247W-A, FIT3, FLO11, MF(ALPHA)2, KRE1, YCR101C, TRX1, IRC18, ITR1, COS12, TIR4, VAM6, YMC1, CSH1, TDA6, YNL019C, DCR2, YNL320W, YLR001C, KTR6, PAU20,
FET4, ADG3, PAU1, GIT1, ITR2, VMA11, YNR061C, FET3, GAS2, AXL2, DIP5, CPR2, PHM6, GEF1, UIP5, BOR1, PAU17, KRE9, TIR1, PAU6, ECM7, SCW4, MDM1, ZRC1, MTC6,
PAU16, COT1, RSB1, SSH4, YMR272W-B, APE4, SNA3, MPH3, PHS1, GAS3, AVT3, CTS1, AVT4, YNL058C, VNX1, TIR3, COS8, YNR066C, SNF1, IZH4, FRE6, GRX7, COS3, CRR1, YIL067C,
BGL2, YHL042W, THI72, CPR8, AQR1, FUR4, PRY1, FUI1, HXT17, SMA2, STE6, IZH2, SPR2, PAU5, PBI2, INA1, YHC3, PAU22, TRE1, HOL1, PFA3, CIS3, MUP3, COS4, PRM4,
SSP120, PRC1, DAL5, KTR3, PEP4, ZPS1, PLB3, SPO1, TDA7, PRD1, TIR2, ENB1, PAU10, ARN1, FEN2, FPR2, BSD2, BXI1, PEP1, SUR1, THI74, SPR1, VTH1, ECM38, MNT3,
CCC1, MUP1, VTH2, KCH1, YOR292C, CPR4, PRM5, YIL089W, CWH41, PHM7, JEN1, YHR173C, YNL115C, ATG27, TRX2, ARN2, HXT14, COS7, HOR7, APE3, TOS7, CSG2, YLR297W, SUC2, RPP2B,
SNG1, TUL1, RTC1, WSS1, ANS1, CSI2, STL1, YJL132W, NRK1, YLR046C, FPS1, SVS1, YLR406C-A, TOS1, DFP3, ENO1, URA8, GAS4, MID2, VPH1, HXT10, PRM6, AKR2, SIT1, AVT1,
PRM1, OPT2, FIG1, ENA1, NFG1, YCL048W-A, SGA1, HXT9, FCY22, FMP42, RNY1, EGT2, YDL211C, APE1, TNA1, FLC1, NCW2, ERS1, PRB1, SAG1, SLG1, PHO12, ADP1, MKC7, WSC3,
KTR1, AGA2, YKT6, YPT7, FRE2, MPD1, EXG1, NPC2, PHO84, AVT7, URA7, RER1, IRC8, MCD4, PAU4, YDR248C, PPN1, CCW12, CWP1, SMF1, GRX6, PIR5, VCX1, KEX2, FIT2,
AVT6, ATO2, ERV25

Gene list: storage vacuole (GO:0000322)
